Organism: Danio rerio
Source: Gene Ontology annotations
Aspect: biological process
Evidence codes: ISS sequence or structural similarity

Genes annotated directly (1):
- hormad1 (HORMA domain containing 1): involved in, ISS

GO term: regulation of homologous chromosome segregation
Any process that modulates the rate, frequency, or extent of homologous chromosome segregation, the cell cycle process in which replicated homologous chromosomes are organized and then physically separated and apportioned to two sets during the first division of the meiotic cell cycle. Each replicated chromosome, composed of two sister chromatids, aligns at the cell equator, paired with its homologous partner; this pairing off, referred to as synapsis, permits genetic recombination. One homolog (both sister chromatids) of each morphologic type goes into each of the resulting chromosome sets.
Identifier: GO:0060629
Parent terms: is a regulation of chromosome segregation; is a regulation of reproductive process
Regulates: regulates homologous chromosome segregation
